iModulon: Uncharacterized 3 iModulon
Species: Bacillus subtilis 168
Database: iModulonDB, dataset nicolas
Function: Contains many poorly characterized RNAs with noisy activity but clear time correlations, especially in sporulation. May be indicative of overall decreased translational activity 
Category: Uncharacterized
Method: independent component analysis of an RNA expression compendium
Expression variance explained: 1.52%

Member genes:
- S4 (new_299_1067_c): independent transcript
- S13 (new_19194_19923_c): independent transcript
- S31 (new_53363_55717_c): independent transcript
- S41 (new_88050_89566_c): independent transcript
- S60 (new_158050_158514_c): 3'UTR of gerD
- S165 (new_520162_520750_c): 5' of S163
- trnS-Leu2 (BSU__tRNA_51): transfer RNA-Leu
- S169 (new_529454_530352): 3' of trnS-Leu2
- S223 (new_678515_679050): 5'UTR of ydjM
- S233 (new_713536_713956_c): 5'UTR of yezF
- S258 (new_826093_826718): 5'UTR of yfmA
- S265 (new_839062_840126): independent transcript
- S283 (new_887222_887809): independent transcript
- S301 (new_943787_944498_c): 5'UTR of gsaB
- S325 (new_1011751_1013617): 3'UTR of yhdC
- S331 (new_1032054_1034008): intergenic region
- S354 (new_1074573_1076008): 3'UTR of yhzF
- S415 (new_1233399_1233524): independent transcript
- trnSL-Val2 (BSU__tRNA_83): transfer RNA-Val
- S449 (new_1297643_1300149_c): 5'UTR of yjlA
- S526 (new_1518175_1519804_c): independent transcript
- S546 (new_1569001_1569224_c): 3' of S547
- S555 (new_1581224_1582676_c): independent transcript
- S574 (new_1655586_1655958): intergenic region
- S578 (new_1670054_1671124_c): 3'UTR of sivC
- S601 (new_1748711_1749895_c): independent transcript
- S605 (new_1765748_1765813): intergenic region
- S648 (new_1906208_1907012): intergenic region
- S733 (new_2093013_2093780): independent transcript
- yoyK/1 (BSU_21598): unknown
- S820 (new_2295944_2297045): 3'UTR of yplQ
- S821 (new_2298463_2299409): independent transcript
- S827 (new_2306683_2307712_c): independent transcript
- S845 (new_2340762_2341218_c): 5'UTR of yppC
- S849 (new_2349590_2349664): independent transcript
- S869 (new_2401843_2402036): independent transcript
- S871 (new_2406881_2407627): independent transcript
- S882 (new_2432160_2433082): independent transcript
- S930 (new_2565921_2566988): 3'UTR of yqgW
- S944 (new_2593286_2594087): 3'UTR of yqfT
- S951 (new_2600156_2602305): independent transcript
- antE (BSU_25220): unknown
- S956 (new_2608912_2610324): independent transcript
- S980 (new_2691497_2692644_c): 3'UTR of yqaO
- rnaC (new_2773764_2773889): small RNA, controls AbrB expression
- S1038 (new_2798008_2799197): independent transcript
- S1070 (new_2892550_2894991): independent transcript
- trnSL-Arg2 (BSU__tRNA_84): transfer RNA-Arg
- glcD (BSU_28680): probably glycolate oxidase subunit [Energy production and conversion]
- glcF (BSU_28690): probable glycolate oxidase, iron-sulfur subunit [Energy production and conversion]
- S1105 (new_2989552_2990726): independent transcript
- S1134 (new_3035475_3036308_c): 3' of S1136
- S1147 (new_3060674_3060844): 3'UTR of ytzH
- S1202 (new_3225687_3226671): independent transcript
- S1214 (new_3255432_3256404): independent transcript
- S1224 (new_3266637_3269004): independent transcript
- S1225 (new_3273703_3274665): independent transcript
- S1235 (new_3299378_3299588): intergenic region
- S1236 (new_3299590_3299699): independent transcript
- S1294 (new_3465665_3466067_c): 3'UTR of sdpI
- S1295 (new_3466069_3466155_c): 3'UTR of sdpI
- S1296 (new_3466157_3466342_c): 3'UTR of sdpI
- S1339 (new_3606777_3607493): 3'UTR of yvmA
- S1343 (new_3615385_3615449_c): 5'UTR of csbA
- S1354 (new_3643957_3645689): independent transcript
- S1358 (new_3647109_3647701_c): independent transcript
- S1367 (new_3669959_3672791): 5'UTR of yvzE
- S1376 (new_3681497_3681845_c): independent transcript
- S1403 (new_3745414_3746298): 3'UTR of rapD
- S1420 (new_3777872_3780532): 5'UTR of ywmA
- S1446 (new_3819213_3819619): 3'UTR of ywjC
- S1481 (new_3957252_3958479_c): 3'UTR of licH
- S1491 (new_3988981_3989722_c): 5' of BSU_misc_RNA_60
- S1493 (new_3989908_3990230): 3'UTR of yxkC
- S1498 (new_3998237_3998480_c): independent transcript
- S1530 (new_4089418_4089968): 3'UTR of csbC
- S1544 (new_4130045_4131409): 3'UTR of fbp
- S1546 (new_4133453_4134502): independent transcript
- S1566 (new_4174260_4176850_c): 3'UTR of yybI
- S1579 (new_4213186_4215471): independent transcript
